Organism: Saccharomyces cerevisiae S288C
Source: Alliance of Genome Resources disease annotations
Evidence codes: IEA electronic annotation

Associated genes (11):
- BUD5 (Ras family guanine nucleotide exchange factor BUD5): marker via orthology, IEA based on RAPGEF3 (Hsa)
- CDC28 (cyclin-dependent serine/threonine-protein kinase CDC28): marker via orthology, IEA based on Cdk1 (Rno)
- CTS2 (putative chitinase): marker via orthology, IEA based on CHI3L1 (Hsa)
- DIA3 (putative acid phosphatase DIA3): implicated via orthology, IEA based on MINPP1 (Hsa)
- EST2 (telomerase reverse transcriptase): implicated via orthology, IEA based on TERT (Hsa)
- PHO11 (acid phosphatase PHO11): implicated via orthology, IEA based on MINPP1 (Hsa)
- PHO12 (acid phosphatase PHO12): implicated via orthology, IEA based on MINPP1 (Hsa)
- PHO3 (acid phosphatase PHO3): implicated via orthology, IEA based on MINPP1 (Hsa)
- PHO5 (acid phosphatase PHO5): implicated via orthology, IEA based on MINPP1 (Hsa)
- SOD2 (superoxide dismutase SOD2): implicated via orthology, IEA based on SOD2 (Hsa)
- TEP1 (putative phosphatidylinositol-3,4,5-trisphosphate 3-phosphatase): implicated via orthology, IEA based on PTEN (Hsa) | marker via orthology, IEA based on PTEN (Hsa)

Further genes annotated to more specific terms (61):
- HYM1 (Hym1p)
- GAT1 (Gat1p)
- MET12 (methylenetetrahydrofolate reductase (NAD(P)H) MET12)
- VPS73 (putative sugar transporter)
- RRS1 (ribosome biogenesis protein RRS1)
- TIM44 (protein translocase subunit TIM44)
- MET13 (methylenetetrahydrofolate reductase (NAD(P)H) MET13)
- PRE3 (proteasome core particle subunit beta 1)
- ATP6 (F1F0 ATP synthase subunit a)
- HMX1 (Hmx1p)
- FRE5 (putative ferric-chelate reductase)
- DIP2 (snoRNA-binding rRNA-processing protein DIP2)
- BDF2 (Bdf2p)
- FPS1 (Fps1p)
- AQY3 (Aqy3p)
- HSP60 (chaperone ATPase HSP60)
- FRE8 (putative ferric-chelate reductase)
- AIM14 (putative metalloreductase)
- CTA1 (catalase A)
- ATP5 (F1F0 ATP synthase subunit 5)
- UBR2 (putative ubiquitin-protein ligase UBR2)
- FUS3 (mitogen-activated serine/threonine-protein kinase FUS3)
- BI3 (cytochrome b mRNA maturase bI3)
- VMA11 (H(+)-transporting V0 sector ATPase subunit c')
- TOM71 (protein channel TOM71)
- MYO1 (myosin 1)
- FPR1 (peptidylprolyl isomerase FPR1)
- OGG1 (8-oxoguanine glycosylase OGG1)
- HEM2 (porphobilinogen synthase HEM2)
- GZF3 (Gzf3p)
- GLR1 (glutathione-disulfide reductase GLR1)
- YPR003C (uncharacterized protein)
- TPM1 (tropomyosin TPM1)
- ARC15 (Arc15p)
- SAS3 (histone acetyltransferase)
- DUR3 (Dur3p)
- COB (cytochrome b)
- BDF1 (chromatin-binding protein BDF1)
- CTT1 (catalase T)
- TEL1 (DNA-binding protein kinase TEL1)
- CIT2 (citrate (Si)-synthase CIT2)
- TOM70 (protein channel TOM70)
- BI2 (cytochrome b mRNA maturase bI2)
- KEX2 (kexin KEX2)
- FKH1 (forkhead family transcription factor FKH1)
- ATP7 (F1F0 ATP synthase subunit d)
- SIF2 (Sif2p)
- KSS1 (mitogen-activated serine/threonine-protein kinase KSS1)
- LEU5 (coenzyme A transporter)
- VMA3 (H(+)-transporting V0 sector ATPase subunit c)
- BI4 (intron-encoded RNA maturase bI4)
- CIT1 (citrate (Si)-synthase CIT1)
- MCM7 (DNA replication licensing factor MCM7)
- POL30 (proliferating cell nuclear antigen)
- UBR1 (E3 ubiquitin-protein ligase UBR1)
- VVS1 (Vvs1p)
- CIT3 (citrate (Si)-synthase CIT3)
- DAL1 (allantoinase)
- ZWF1 (glucose-6-phosphate dehydrogenase)
- SOD1 (superoxide dismutase SOD1)
- PTP1 (tyrosine protein phosphatase PTP1)

Disease: thyroid gland disease
An endocrine system disease that is located in the thyroid.
Identifier: DOID:50
Synonyms: Thyroid Disease; Thyroid Diseases
Parent terms: is a endocrine system disease
Child terms with annotated genes: goiter (10); hypothyroidism (35); thyroiditis (7); hyperthyroidism (21); Thyroid Neoplasms (22)
